Organism: Gallus gallus
Source: Gene Ontology annotations
Aspect: cellular component
Evidence codes: IBA biological aspect of ancestor; IEA electronic annotation

Genes annotated directly (2):
- AFG3L2 (AFG3 like matrix AAA peptidase subunit 2): part of, IBA; IEA
- SPG7 (SPG7, paraplegin matrix AAA peptidase subunit): part of, IBA; IEA

GO term: m-AAA complex
Protease complex of the mitochondrial inner membrane that is involved in mitochondrial protein turnover and in processing of proteins imported into mitochondria.
Identifier: GO:0005745
Parent terms: is a inner mitochondrial membrane protein complex; is a peptidase complex
